# GO0051963 regulation of synapse assembly

Organism: Mus musculus
Source: miEAA, miRWalk GO mature

microRNAs (7):
mmu-miR-34b-5p mmu-miR-9-5p mmu-miR-190a-5p mmu-miR-24-3p mmu-miR-15a-5p mmu-miR-7b-5p mmu-miR-340-5p
